microRNA set: cell recognition (GO:0008037)
Species: Mus musculus
Database: miEAA, GO Annotations indirect mature

microRNAs (5):
mmu-miR-181a-5p, mmu-miR-15a-5p, mmu-miR-126a-5p, mmu-miR-7b-5p, mmu-miR-16-5p
